PMC10380929__F3
Homo sapiens, Harmonizome dataset PFOCR Pathway Figure Associations 2024

PINNet: a deep neural network with pathway prior knowledge for Alzheimer's disease (Pathway Figure Optical Character Recognition, )

Study: PMC10380929
Link: https://pfocr.wikipathways.org/figures/PMC10380929__F3.html
Set type: pathway
Association: protein-pathway associations extracted from figures in published literature
Measurement: association by literature curation

Genes (125):
- PRKCE (protein kinase C epsilon)
- PPARD (peroxisome proliferator activated receptor delta)
- SLC17A7 (solute carrier family 17 member 7)
- ILK (integrin linked kinase)
- AOC2 (amine oxidase copper containing 2)
- PTPN11 (protein tyrosine phosphatase non-receptor type 11)
- KRAS (KRas proto-oncogene, GTPase)
- HLA-DMB (major histocompatibility complex, class II, DM beta)
- ABCA1 (ATP binding cassette subfamily A member 1)
- CALM3 (calmodulin 3)
- MARS2 (methionyl-tRNA synthetase 2, mitochondrial)
- DLL1 (delta like canonical Notch ligand 1)
- PLCB3 (phospholipase C beta 3)
- GHSR (growth hormone secretagogue receptor)
- MDH2 (malate dehydrogenase 2)
- TCF7L2 (transcription factor 7 like 2)
- PTPRG (protein tyrosine phosphatase receptor type G)
- ITPR2 (inositol 1,4,5-trisphosphate receptor type 2)
- PFKL (phosphofructokinase, liver type)
- RPA3 (replication protein A3)
- ATP2A2 (ATPase sarcoplasmic/endoplasmic reticulum Ca2+ transporting 2)
- RHOA (ras homolog family member A)
- PFKM (phosphofructokinase, muscle)
- SNCA (synuclein alpha)
- LEP (leptin)
- CACNB3 (calcium voltage-gated channel auxiliary subunit beta 3)
- DGKE (diacylglycerol kinase epsilon)
- THBS1 (thrombospondin 1)
- AKT2 (AKT serine/threonine kinase 2)
- TP53 (tumor protein p53)
- ALDH3A2 (aldehyde dehydrogenase 3 family member A2)
- ANXA1 (annexin A1)
- PRKCB (protein kinase C beta)
- GNAS (GNAS complex locus)
- GOT2 (glutamic-oxaloacetic transaminase 2)
- MMP9 (matrix metallopeptidase 9)
- CDC42 (cell division cycle 42)
- PIK3CB (phosphatidylinositol-4,5-bisphosphate 3-kinase catalytic subunit beta)
- ATM (ATM serine/threonine kinase)
- PRKCD (protein kinase C delta)
- ARAF (A-Raf proto-oncogene, serine/threonine kinase)
- SMAD3 (SMAD family member 3)
- GGPS1 (geranylgeranyl diphosphate synthase 1)
- RARA (retinoic acid receptor alpha)
- CACNB2 (calcium voltage-gated channel auxiliary subunit beta 2)
- ITPKB (inositol-trisphosphate 3-kinase B)
- ABCA7 (ATP binding cassette subfamily A member 7)
- SRC (SRC proto-oncogene, non-receptor tyrosine kinase)
- SOS2 (SOS Ras/Rho guanine nucleotide exchange factor 2)
- CFLAR (CASP8 and FADD like apoptosis regulator)
- CLU (clusterin)
- ACVR1 (activin A receptor type 1)
- CD40 (CD40 molecule)
- CYCS (cytochrome c, somatic)
- TCF7L1 (transcription factor 7 like 1)
- SMO (smoothened, frizzled class receptor)
- HLA-A (major histocompatibility complex, class I, A)
- RAF1 (Raf-1 proto-oncogene, serine/threonine kinase)
- HRAS (HRas proto-oncogene, GTPase)
- BCL6 (BCL6 transcription repressor)
- NOD2 (nucleotide binding oligomerization domain containing 2)
- TLR2 (toll like receptor 2)
- LRRK2 (leucine rich repeat kinase 2)
- TGFB2 (transforming growth factor beta 2)
- HLA-E (major histocompatibility complex, class I, E)
- PAFAH1B1 (platelet activating factor acetylhydrolase 1b regulatory subunit 1)
- MYB (MYB proto-oncogene, transcription factor)
- PLEK (pleckstrin)
- HK3 (hexokinase 3)
- JAG1 (jagged canonical Notch ligand 1)
- PPP3CB (protein phosphatase 3 catalytic subunit beta)
- POR (cytochrome p450 oxidoreductase)
- HDAC2 (histone deacetylase 2)
- EDN1 (endothelin 1)
- HK2 (hexokinase 2)
- BMPR2 (bone morphogenetic protein receptor type 2)
- NFE2L2 (NFE2 like bZIP transcription factor 2)
- PPP3CA (protein phosphatase 3 catalytic subunit alpha)
- PRKAA1 (protein kinase AMP-activated catalytic subunit alpha 1)
- CYP3A5 (cytochrome P450 family 3 subfamily A member 5)
- JUP (junction plakoglobin)
- APP (amyloid beta precursor protein)
- CDK2 (cyclin dependent kinase 2)
- EP300 (EP300 lysine acetyltransferase)
- PIK3CA (phosphatidylinositol-4,5-bisphosphate 3-kinase catalytic subunit alpha)
- SDS (serine dehydratase)
- TCF7 (transcription factor 7)
- ANGPT1 (angiopoietin 1)
- FLNA (filamin A)
- NFKB1 (nuclear factor kappa B subunit 1)
- IKBKB (inhibitor of nuclear factor kappa B kinase subunit beta)
- GATA2 (GATA binding protein 2)
- EPHA4 (EPH receptor A4)
- LYN (LYN proto-oncogene, Src family tyrosine kinase)
- HLA-DRA (major histocompatibility complex, class II, DR alpha)
- IL18 (interleukin 18)
- PRKACA (protein kinase cAMP-activated catalytic subunit alpha)
- P2RX7 (purinergic receptor P2X 7)
- NFATC3 (nuclear factor of activated T cells 3)
- MAP2K1 (mitogen-activated protein kinase kinase 1)
- RELA (RELA proto-oncogene, NF-kB subunit)
- CRH (corticotropin releasing hormone)
- SYK (spleen associated tyrosine kinase)
- DDC (dopa decarboxylase)
- KIT (KIT proto-oncogene, receptor tyrosine kinase)
- HADHA (hydroxyacyl-CoA dehydrogenase trifunctional multienzyme complex subunit alpha)
- GSN (gelsolin)
- BAX (BCL2 associated X, apoptosis regulator)
- PLCB1 (phospholipase C beta 1)
- FGF13 (fibroblast growth factor 13)
- NR4A3 (nuclear receptor subfamily 4 group A member 3)
- HGF (hepatocyte growth factor)
- CD38 (CD38 molecule)
- FGFR2 (fibroblast growth factor receptor 2)
- APOA1 (apolipoprotein A1)
- HLA-DOB (major histocompatibility complex, class II, DO beta)
- ABL1 (ABL proto-oncogene 1, non-receptor tyrosine kinase)
- ATP1A1 (ATPase Na+/K+ transporting subunit alpha 1)
- ADA (adenosine deaminase)
- FZD2 (frizzled class receptor 2)
- CTH (cystathionine gamma-lyase)
- HLA-DQA1 (major histocompatibility complex, class II, DQ alpha 1)
- MYC (MYC proto-oncogene, bHLH transcription factor)
- ITPR3 (inositol 1,4,5-trisphosphate receptor type 3)
- MAOB (monoamine oxidase B)
